Progressive night blindness
Homo sapiens, Enrichr library DisGeNET

Set type: genes associated with a disease
Resource: https://www.disgenet.org

Genes (76):
- ABCA4 (ATP binding cassette subfamily A member 4)
- AGBL5 (AGBL carboxypeptidase 5)
- AHI1 (Abelson helper integration site 1)
- ARHGEF18 (Rho/Rac guanine nucleotide exchange factor 18)
- ARL2BP (ARF like GTPase 2 binding protein)
- ARL6 (ARF like GTPase 6)
- BBS2 (Bardet-Biedl syndrome 2)
- BEST1 (bestrophin 1)
- CA4 (carbonic anhydrase 4)
- CDHR1 (cadherin related family member 1)
- CERKL (CERK like autophagy regulator)
- CFAP418 (cilia and flagella associated protein 418)
- CLRN1 (clarin 1)
- CNGA1 (cyclic nucleotide gated channel subunit alpha 1)
- CNGB1 (cyclic nucleotide gated channel subunit beta 1)
- CRB1 (crumbs cell polarity complex component 1)
- CRX (cone-rod homeobox)
- CYP4V2 (cytochrome P450 family 4 subfamily V member 2)
- DHDDS (dehydrodolichyl diphosphate synthase subunit)
- EYS (EGF-like photoreceptor maintenance factor)
- FAM161A (FAM161 centrosomal protein A)
- FSCN2 (fascin actin-bundling protein 2, retinal)
- GUCA1B (guanylate cyclase activator 1B)
- HGSNAT (heparan-alpha-glucosaminide N-acetyltransferase)
- IDH3B (isocitrate dehydrogenase (NAD(+)) 3 non-catalytic subunit beta)
- IFT140 (intraflagellar transport 140)
- IFT172 (intraflagellar transport 172)
- IMPDH1 (inosine monophosphate dehydrogenase 1)
- IMPG2 (interphotoreceptor matrix proteoglycan 2)
- KIZ (kizuna centrosomal protein)
- KLHL7 (kelch like family member 7)
- LRAT (lecithin retinol acyltransferase)
- MAK (male germ cell associated kinase)
- MERTK (MER proto-oncogene, tyrosine kinase)
- NEK2 (NIMA related kinase 2)
- NR2E3 (nuclear receptor subfamily 2 group E member 3)
- NRL (neural retina leucine zipper)
- OFD1 (OFD1 centriole and centriolar satellite protein)
- PCARE (photoreceptor cilium actin regulator)
- PDE6A (phosphodiesterase 6A)
- PDE6B (phosphodiesterase 6B)
- PDE6G (phosphodiesterase 6G)
- POMGNT1 (protein O-linked mannose N-acetylglucosaminyltransferase 1 (beta 1,2-))
- PRCD (photoreceptor disc component)
- PROM1 (prominin 1)
- PRPF3 (pre-mRNA processing factor 3)
- PRPF31 (pre-mRNA processing factor 31)
- PRPF4 (pre-mRNA splicing tri-snRNP complex factor PRPF4)
- PRPF6 (pre-mRNA processing factor 6)
- PRPF8 (pre-mRNA processing factor 8)
- PRPH2 (peripherin 2)
- RBP3 (retinol binding protein 3)
- RDH12 (retinol dehydrogenase 12)
- REEP6 (receptor accessory protein 6)
- RGR (retinal G protein coupled receptor)
- RHO (rhodopsin)
- RLBP1 (retinaldehyde binding protein 1)
- ROM1 (retinal outer segment membrane protein 1)
- RP1 (RP1 axonemal microtubule associated)
- RP2 (RP2 activator of ARL3 GTPase)
- RP9 (RP9 pre-mRNA splicing factor)
- RPE65 (retinoid isomerohydrolase RPE65)
- RPGR (retinitis pigmentosa GTPase regulator)
- SAG (S-antigen visual arrestin)
- SCAPER (S-phase cyclin A associated protein in the ER)
- SEMA4A (semaphorin 4A)
- SLC7A14 (solute carrier family 7 member 14)
- SNRNP200 (small nuclear ribonucleoprotein U5 subunit 200)
- SPATA7 (spermatogenesis associated 7)
- TOPORS (TOP1 binding arginine/serine rich protein, E3 ubiquitin ligase)
- TTC8 (tetratricopeptide repeat domain 8)
- TUB (TUB bipartite transcription factor)
- TULP1 (TUB like protein 1)
- USH2A (usherin)
- ZNF408 (zinc finger protein 408)
- ZNF513 (zinc finger protein 513)
